Organism: Mus musculus
Source: MSigDB 2026.2.Mm, Mammalian Phenotype Ontology

Members (57):
- Airn (antisense Igf2r RNA)
- Asz1 (ankyrin repeat, SAM and basic leucine zipper domain containing 1)
- Bap1 (Brca1 associated protein 1)
- Dhfr (dihydrofolate reductase)
- Dnmt1 (DNA methyltransferase 1)
- Dnmt3a (DNA methyltransferase 3A)
- Dnmt3b (DNA methyltransferase 3B)
- Dnmt3c (DNA methyltransferase 3C)
- Dnmt3l (DNA methyltransferase 3-like)
- Dppa3 (developmental pluripotency-associated 3)
- Epm2a (epilepsy, progressive myoclonic epilepsy, type 2 gene alpha)
- Fanci (Fanconi anemia, complementation group I)
- Gcm2 (glial cells missing homolog 2)
- Gm38999 (predicted gene, 38999)
- Gnas (GNAS complex locus)
- Gnasas1 (GNAS antisense RNA 1)
- Gpat2 (glycerol-3-phosphate acyltransferase 2, mitochondrial)
- H19 (H19, imprinted maternally expressed transcript)
- Hmces (5-hydroxymethylcytosine (hmC) binding, ES cell specific)
- Kcnq1ot1 (KCNQ1 overlapping transcript 1)
- Kmt2b (lysine (K)-specific methyltransferase 2B)
- Lrwd1 (leucine-rich repeats and WD repeat domain containing 1)
- Mael (maelstrom spermatogenic transposon silencer)
- Mbd4 (methyl-CpG binding domain protein 4)
- Mdga2 (MAM domain containing glycosylphosphatidylinositol anchor 2)
- Mettl14 (methyltransferase 14, N6-adenosine-methyltransferase subunit)
- Mettl23 (methyltransferase like 23)
- Mettl9 (methyltransferase like 9)
- Mis18a (MIS18 kinetochore protein A)
- Mov10l1 (Mov10 like RISC complex RNA helicase 1)
- Naa10 (N(alpha)-acetyltransferase 10, NatA catalytic subunit)
- Piwil2 (piwi-like RNA-mediated gene silencing 2)
- Pld6 (phospholipase D family member 6)
- Pnldc1 (poly(A)-specific ribonuclease (PARN)-like domain containing 1)
- Pramel15 (PRAME like 15)
- Prdm9 (PR domain containing 9)
- Rasgrf1 (RAS protein-specific guanine nucleotide-releasing factor 1)
- Rnf4 (ring finger protein 4)
- Setd1a (SET domain containing 1A)
- Setd3 (SET domain containing 3)
- Smchd1 (SMC hinge domain containing 1)
- Snrpn (small nuclear ribonucleoprotein N)
- Sp3 (trans-acting transcription factor 3)
- Spocd1 (SPOC domain containing 1)
- Stpg4 (sperm tail PG rich repeat containing 4)
- Tdg (thymine DNA glycosylase)
- Tdrd9 (tudor domain containing 9)
- Tdrkh (tudor and KH domain containing protein)
- Tsix (X (inactive)-specific transcript, opposite strand)
- Uhrf1 (ubiquitin-like, containing PHD and RING finger domains, 1)
- Uhrf2 (ubiquitin-like, containing PHD and RING finger domains 2)
- Usp29 (ubiquitin specific peptidase 29)
- Xist (inactive X specific transcripts)
- Zbtb16 (zinc finger and BTB domain containing 16)
- Zdbf2 (zinc finger, DBF-type containing 2)
- Zfp296 (zinc finger protein 296)
- Zfp42 (zinc finger protein 42)

Gene set: MP_ABNORMAL_DNA_METHYLATION
any anomaly in the covalent transfer of a methyl group to either N-6 of adenine or C-5 or N-4 of cytosine of DNA
Exact source: MP:0008877
